# congenital myasthenic syndrome 21

Organism: Rattus norvegicus
Source: Rat Genome Database disease ontology annotations
Evidence codes: ISO sequence orthology

A congenital myasthenic syndrome characterized by autosomal recessive inheritance of hypotonia, apneas, and feeding difficulties that has material basis in homozygous or compound heterozygous mutation in the SLC18A3 gene on chromosome 10q11.

Genes annotated directly (1):
- Slc18a3 (solute carrier family 18 member A3): ISO from OMIM

Identifier: DOID:0110672
Synonyms: CMS21; congenital myasthenic syndrome 21, presynaptic; SLC18A3-RELATED CONDITION
Parent terms: is a autosomal recessive disease; is a congenital myasthenic syndrome
